Organism: Homo sapiens
Source: MSigDB 2026.2.Hs, Human Phenotype Ontology

Members (17):
- TBX19 (T-box transcription factor 19)
- MEN1 (menin 1)
- ARNT2 (aryl hydrocarbon receptor nuclear translocator 2)
- LHX3 (LIM homeobox 3)
- GLI3 (GLI family zinc finger 3)
- TP53 (tumor protein p53)
- PRKAR1A (protein kinase cAMP-dependent type I regulatory subunit alpha)
- CDH23 (cadherin related 23)
- CTNNB1 (catenin beta 1)
- GLI2 (GLI family zinc finger 2)
- ZNRF3 (zinc and ring finger 3)
- POMC (proopiomelanocortin)
- TERT (telomerase reverse transcriptase)
- POU3F4 (POU class 3 homeobox 4)
- CDKN2A (cyclin dependent kinase inhibitor 2A)
- AIP (AHR interacting HSP90 co-chaperone)
- ZRSR2 (zinc finger CCCH-type, RNA binding motif and serine/arginine rich 2)

Gene list: HP_ADRENOCORTICOTROPIC_HORMONE_DEFICIENCY
Adrenocorticotropic hormone deficiency. A reduced ability to secrete adrenocorticotropic hormone (ACTH), a hormone that stimulates the adrenal cortex to secrete of glucocorticoids such as cortisol. [https://orcid.org/0000-0002-0538-4547]
Exact source: HP:0011748
